Organism: Rattus norvegicus
Source: Rat Genome Database, Mammalian Phenotype annotations

Genes whose perturbation gives this phenotype (1):
- Gja8 (gap junction protein, alpha 8): PMID:27871290

Phenotype: hyperchylomicronemia
increased plasma concentrations of chylomicrons, the large lipid droplet (up to 100 mm in diameter) of reprocessed lipid synthesized in epithelial cells of the small intestine and containing triacylglycerols, cholesterol esters, and several apolipoproteins
Identifier: MP:0009699
Synonyms: hyperchylomicronaemia; increased circulating chylomicron numbers
Parent terms: is a abnormal circulating lipoprotein level
